# protein localization to chromosome, telomeric region

Organism: Canis lupus familiaris
Source: Gene Ontology annotations
Aspect: biological process
Evidence codes: IBA biological aspect of ancestor; IEA electronic annotation

Any process in which a protein is transported to, or maintained at, the telomeric region of a chromosome.

Genes annotated directly (4):
- ACD (ACD shelterin complex subunit and telomerase recruitment factor): involved in, IBA; IEA
- TERF2 (telomeric repeat binding factor 2): involved in, IBA; IEA
- TNKS (tankyrase): involved in, IBA
- TNKS2 (tankyrase 2): involved in, IBA; IEA

Genes annotated directly: involved in, IEA (5):
ATR TERF2IP TINF2 TPP1 XRCC5

Identifier: GO:0070198
Synonyms: protein localisation to chromosome, telomeric region; protein localization to telomere
Parent terms: is a protein localization to chromosome
